Gene list: SSN3
Species: Saccharomyces cerevisiae
Database: YeastEnrichr library PPI Hubs BioGRID 2018
Set type: interaction partners of the named gene

Genes (68):
BDF1, CDC39, BEM2, CUE5, TMA10, SCP160, ROX3, CDC36, CDC73, GAL4, MED2, RGR1, CKA1, ISW1, SSB2, GAL11, RBD2, SSA3, CSE2, TAF2, MED1, SRB6, TSR1, PGD1, MSN2,
SEC23, CCR4, MED7, SIP4, PBP4, DHH1, BFR1, YMR196W, TOM1, GAL83, GCN4, SGF73, SIP2, CKB1, SSN2, SRB4, SRB5, SKN7, MED4, RPO21, YPQ1, SSN8, STE12, RCK1, DBF2,
BFR2, YRF1-5, RIO2, SNF1, SRB7, MPT5, STR2, TUP1, LSM2, CAF4, PHD1, UBP10, KRE33, ECM22, RRB1, SRB8, ERB1, DST1
